response to cytokine
Mus musculus, miEAA, miRPathDB GO Biological process mature

microRNAs (7):
mmu-miR-23b-3p, mmu-miR-582-5p, mmu-miR-369-5p, mmu-miR-2861, mmu-miR-532-5p, mmu-miR-135b-5p, mmu-miR-135a-5p
